# phosphoprotein phosphatase activity

Organism: Candida dubliniensis CD36
Source: Gene Ontology annotations
Aspect: molecular function
Evidence codes: IEA electronic annotation

Catalysis of the reaction: a phosphoprotein + H2O = a protein + phosphate. Together with protein kinases, these enzymes control the state of phosphorylation of cellular proteins and thereby provide an important mechanism for regulating cellular activity.

Genes annotated directly: enables, IEA (6):
- CD36_40630 (phosphatase)
- CD36_50730 (uncharacterized protein)
- CD36_87370 (protein serine/threonine phosphatase)
- CNA1
- PPH21 (phosphoprotein phosphatase 2A catalytic subunit)
- SIT4 (type 2A-related serine/threonine-protein phosphatase)

Further genes annotated to more specific terms (10):
CD36_04390 CDC14 LTP1 MIH1 PPS1 PTP2 PTP3 SAL6 TEP1 YVH1

Identifier: GO:0004721
Synonyms: phosphoprotein phosphohydrolase activity; protein phosphatase activity
Parent terms: is a phosphatase activity; is a catalytic activity, acting on a protein
Child terms with annotated genes: protein serine/threonine phosphatase activity (4); protein tyrosine phosphatase activity (4); protein tyrosine/serine/threonine phosphatase activity (5); MAP kinase phosphatase activity (2)
